Organism: Homo sapiens
Source: Harmonizome dataset GO Molecular Function Annotations 2015
Set type: molecular function

Genes (1765):
UBE2L3 GNA15 RAB1B DYNC1H1 KIF3B RHOV CARS1 GNA11 CAD ATAD2B RAD54L2 WARS1 SLC28A3 MOCS3 SLFN5 DCK KSR2 GNA12 PMVK ROR2 UBE2K CCT8 HELB TESK2 NME9
RHOT2 PIK3R4 DDX47 INO80 DGKE PTK2 YARS1 ITPKA NUDT16 PNP RUVBL2 TRIO ATP6V1A ATP2C1 MYO9B ALDH18A1 NUAK1 RAB31 EIF4A1 PIM3 PHKG2 MAPKAPK5 SLFNL1 ACSL3 PEX6
AGK TENT2 SLC27A5 TEK RIMKLA CAMK4 SMARCA4 MAP2K5 RHOB SMC1A MAP3K14 MAP2K7 ENTPD3 RAB40AL EPHB2 MAP2K3 ABCC8 CHD7 OASL CDK7 WNK4 ME1 STK3 SLFN12L RHOC
DCLK2 ATP10D PRP4K EPRS1 FLT4 TUBA1C MCM4 MYO7B GTPBP3 HARS2 ATP2B2 ARL10 AK2 CDK15 ULK1 RAB28 IRGQ MOK CCT6B GIMAP4 PIP4K2B IP6K2 IDE TRIT1 ACTA2
MATK SNRNP200 NLRP5 WNK3 SMARCAL1 SPAG1 DDR2 MYO16 EIF2B1 MYO1F SCYL2 SRCAP AK9 TAOK1 KIF13A ADCY5 NME6 PAK1 KIF26A TAOK3 CMPK2 STK26 RIOK3 EPHA8 NDUFA13
RHEBL1 UBE2E1 RAB3D MTG1 DDX49 NLRP7 TTF2 NAXD ATP1A2 MAST1 DNAH2 TRANK1 PRKAA1 ACSL1 ATP2A3 DGKD KIF19 GUCY2C DNAH11 GARS1 ATP12A ATP5F1D CAMKK2 LRGUK P2RY4
RAD50 SWAP70 MYH8 LATS1 DDX1 IRGC ADCK1 ATP2B1 PDPK1 ARF1 RHOBTB3 BRIP1 XYLB MOS CSNK1G2 ABCG2 ACACA PRKACB DNM1 VARS2 TUBB8 ABCG8 ARHGAP5 MRAS ATP11A
PIP4K2C MAPKAPK3 MYLK4 HSPA12A GCH1 PIK3C2B JAK1 ARFRP1 XRCC3 WNK1 GET3 NME7 STK32C KIF15 RAD54B DDX19A AK3 PANK4 ARAF HSPA4 PRKD2 RAB43 GTPBP8 TOR3A CKB
MTOR STK17B MX1 RIT1 MYO10 ACVRL1 PRAG1 BMP2K NOD1 KIF1B MET RRAD UBE2J1 SPHK1 GAK TNK1 PKN1 ASNS EHD3 STK35 ATP2C2 GIMAP6 SCYL3 MAPKAPK2 NEK7
MAP4K1 DYRK2 GLYCTK CHKA ARL4D PALM3 CHD4 OAS1 DHX30 NEK8 PI4KA TOR4A SLFN14 TUBG2 DGKG STRADB ITPKC HIPK2 ABCA4 EEF1A1 DDX28 NPR2 AFG3L2 CSK NMRK2
VRK2 TUBD1 AMHR2 ATP2B4 ARL1 NRBP2 ETNK1 GSK3A BBS10 EIF2AK4 CDC42BPA EPHA7 SYK ZRANB3 NLRP6 UBA2 BCR RAB24 PANK3 CCT8L2 VARS1 QARS ADCY3 AURKC OPA1
CCT2 SEPTIN10 EPHB1 CDK9 PLK2 PMS2 SNRK GART FLT1 PRKAG1 ACVR1 HK2 UPF1 DQX1 POLQ CPS1 ADCY6 PSTK FER N4BP2 SLFN12 AK5 RAB41 PINK1 ABCA12
HFM1 NLRP13 NRK TUBB GNAQ KIF1C KIF21B KTI12 RAD51D FYN CLK3 ACSS2 ACTR2 STRADA UBE2N MYH11 RAB22A RHOT1 RAB17 ATP4A CHEK1 TUFM CDKL1 NLRC3 SRMS
HSPA8 SMC3 RARS2 RAB21 MYO15A GEM NEK4 PLK5 MARK3 PFKFB3 ATP7A ARHGAP35 NUDT2 TTBK1 HSPE1-MOB4 ATAD3B RIOK2 GUCY2F CLCN6 GUCY1A1 CSNK1G1 TOP2B RAP1A PIK3C3 DNAJC27
TMEM250 DNAJA1 ACTC1 MCMDC2 CHTF18 TAP1 AARS1 BRAF SYN1 POLR3A VWA8 CARNS1 OPLAH MOCS1 GIMAP1 ABCC12 POLR3B RHOU RAP2C UBE2D1 HRAS PBK PIP5K1B HHAT HSPD1
HELLS NOD2 RAD17 SARS2 EHD4 CHD1L NUAK2 CLCN4 YARS2 CGAS MYO1E EEFSEC TUBB4B PRKCZ ABCC4 MYO1D CAMK1D RAB4B IFIH1 ENTPD1 HSP90B1 MAP3K12 TUBB1 PTK7 RIPK1
ORC4 SMARCA2 PFKFB4 MAT2A LATS2 SGK2 ANKK1 ACSM1 ARL4C MYH13 CHD2 PFKM MOV10L1 UBA1 NEK1 RAB29 DDX46 MYH1 TP53 PRPS2 PAPSS1 DNA2 SAR1B NLRP4 ATP13A5
RAB39A ABCF2 P2RY1 KIF9 NLRP3 ABL2 IDH3G DDX18 PDK4 TARS3 CHEK2 CHD1 PIM2 GIMAP8 CIT RAC3 PDK3 ABCG1 GLUD1 PHKG1 GTF2F2 MYH7B ULK3 PAK3 ATP11C
MAPK14 MAPK6 IFT22 ATP13A4 YES1 ABCD2 TUBB4A NEK9 ABCC3 ACSL6 UBA5 DDX3Y RABL3 SCYL1 PFAS MMAA UBE2QL1 GIMAP2 MAP3K3 RET GNL2 RAD51B GUCY1A2 RAB3C GCK
MARS1 NME4 KCNJ10 DAPK2 GTPBP6 LCK KIFC1 PGS1 VPS4A RIT2 TAOK2 KRAS IRAK2 FARS2 AKT1 PSMC4 DHX8 RAB2B PEBP1 CIITA STK38 CLCN5 DNAH9 PDGFRA PDK1
CDC42 CAMK1G TRMU MLH3 ARF5 RAB13 GSPT1 RALB ARL13B ACTR1A NLRP12 SPG7 VRK1 RAP2B DDX5 SHPK SEPTIN11 EIF2AK2 PNPLA8 KIF4A MKNK1 DTYMK DCLK3 FBP1 HIPK3
BTAF1 FBH1 CDK12 TRPM7 ADORA1 ABCD1 NLRP9 TGFBR2 DMC1 NUBP1 MYO1A AFG2A CKM SMC6 KALRN DGUOK EPHB3 G3BP1 RASD2 CARS2 ULK4 SUCLG1 RAB35 CDK5 DNAH1
MYO7A HSPA4L TEP1 AXL ZNG1F ABCB1 DDX4 XRCC6 NPTN DHX36 RBKS EIF2AK1 UBE2Q1 TIE1 PRKCE ACSBG2 FIGNL1 GRK4 EIF4A2 ACSS3 RAB42 HCK PRKDC DGKK SEPTIN1
ARL3 PAPOLA ARL5B MAPK8 DDX27 AURKA RAB5C LIG4 PRKCI CENPE MAPK4 BTK RAB11B ABCG4 RAB9A EPHB6 RAB5A MYH3 EPHA3 MAP4K4 PGK1 GRK6 MARK2 GCLC SMC4
BMPR1B INSRR ABCA9 ACVR1C PLK1 MTREX RAB34 PEAK1 DDX60L AGAP2 ABL1 FASTK DDX3X KIF20B DGKB TUBG1 PSMC2 NUBP2 APRT KIF13B EPHA2 DNAH14 PSKH2 AK8 DDX24
CDK3 HARS1 LARS2 RERG GALK2 NRAS PAPOLB SLC28A2 NIN PANK1 KIF16B ARL6 CPLANE2 MYO5C VCP KARS1 CDK20 SCG5 PEX1 SEPTIN7 TNK2 SPHK2 CILK1 ERBB4 TAP2
GAL3ST4 DDX42 HK3 NMRK1 MX2 MSH2 MYH6 CYB5R3 CSF1R SEPTIN6 DCAF1 FIGNL2 NAIP TP53RK AK6 HSPA1L JAK2 RPS6KL1 HSPA2 XRCC2 PI4KB NRBP1 UBE2W PFKFB2 EHD1
EPHB4 ORC5 ACTA1 DYNC1LI1 HSPA6 PDIK1L MKNK2 UBE2Q2 CDKL5 PNCK GRK1 RHOBTB1 MYO9A LONP1 CLK4 PRKG1 ERN1 ATP8B3 ATP8B2 IGF1R STK17A MSH6 RUNX2 UBE2A DDX55
ABCC9 GNAI3 SMARCAD1 MAP3K13 RAB39B SLC28A1 UBE2F DCAKD RND1 AARS2 RND3 PARS2 ABCD4 GRK3 ABCA5 SRPK3 GNA14 NUGGC AAK1 CDK13 ACTG1 PRKACA FARSA DDX60 SRXN1
TRPV1 PKN2 SUCLA2 ARL14 RAB15 MYO5A ATP8A1 HSPH1 ZNG1A CSNK1G3 LIMK2 CDC7 GPN2 PCK1 MAP3K6 MKI67 KIF7 BRSK1 ILF2 SLC27A2 ACSM2B INSR WEE2 MLH1 REM2
SLFN11 KIF18A ABCB6 NVL BUB1B UBE2R2 TUBB3 SMG1 ABCC2 NAGK DALRD3 ERBB2 RAB23 FGFR1 MAP3K10 DNAH10 RTEL1 CDK11B DRC11 DNAH8 NME8 HBS1L TWF2 ANXA6 ABCA10
WRN RPS6KA5 GNE MASTL DDX59 HSP90AA1 MAST3 MAP3K19 TRIM23 ENPP1 PRKX IARS2 ACSL5 DDX52 CCT6A MARS2 MYO3A AFG1L LIG1 COQ8A MARK1 LONP2 RAP1B ACTG2 RASEF
DYRK3 HIPK1 MYO19 CDK2 RAB19 CKMT2 DIRAS1 ATP5F1A CDC6 UBE2O NME1 DNAH12 ULK2 SLC22A4 OARD1 MYLK3 ARF4 CDA ATP13A2 SMARCA5 RASL12 HNRNPU RPS6KC1 NEK6 RHOF
MFN1 PFKFB1 MAPK10 FRK PANK2 SEPTIN4 KCNT2 RAB8A ABCG5 DGKA PRPS1L1 SEPTIN2 ACTR1B DGKH NLRP8 MSH5 CAMK2G LMTK3 PIK3CD FGFR3 TUBB2A TEC CHD5 NME5 CDK14
GK ATP9B TRIB3 HKDC1 ACSM2A CAMK1 ABCB7 ACSF3 DNAJA3 MYH4 ARL9 RASL11B TGFBR1 ABCC11 EPHA1 PKDCC GSPT2 NEK11 RRAGB KIT PRKCH TYK2 HASPIN CLK1 CDK1
TUBB2B KATNAL2 ALPK2 NIF3L1 RAB8B MFN2 LARS1 CDK17 RAB37 ATL3 PDGFRB GNL1 IARS1 CSNK2A2 RNASEL PIK3C2A EIF4A3 MAP4K5 UBE2I UHMK1 PRPS1 MAPK1 POLR1B ALPK1 CHUK
KIF18B SEPTIN12 PFKL FLT3 MAP4K2 MSH3 ADSS2 CLCN3 RND2 MAP3K5 RALA NLRC4 RNGTT KIFC3 PAPSS2 MAST2 ARFIP2 CTPS2 ERCC6 UBE2H RABL2A CDKL2 PAK4 NEK5 PKN3
MAPK15 MAP3K15 CLP1 RAB10 MYH9 PRKAG2 MCCC2 MAP2K6 GUF1 ENTPD8 ABCC1 MAP3K1 ACSM6 SRPK2 EPHA5 STYK1 TSSK2 DDX51 MAGI3 RECQL5 SHPRH FPGS YTHDC2 CDK11A RARS1
KIAA0232 FKBP4 RPS6KA6 STK32A GBP3 NTRK1 RP2 EEF2 DGKZ MAPK11 RTKN ABCA8 PRKCQ ROR1 STK4 GNAT3 BLK ATAD3A CDK6 NOA1 MTPAP RAB11A LRRK1 SBK1 RAB12
RAB26 PRKACG HSP90AB1 RABL6 UBE2C P2RX6 TTK TPX2 PIP5K1C MAP2K4 ATP6V1B1 RIPK2 ABCE1 CDK10 BAZ1B HK1 MCCC1 RECQL CLPX ACSM5 RAB6C IPMK DDX17 CLCN7 UBE2U
FAM20B PLK3 RAB32 ERBB3 TBK1 CDK8 MYO18A MYO3B NAV2 EIF2S3 KIF5B RFC4 NARS1 ABCB11 DNAJA4 DHX32 ABCA7 KIF2B ADCY9 UBE2E3 DHX35 HSPA9 STKLD1 RFC1 DDX43
ABCF3 NLRP2 ABCB5 NSF HYOU1 APAF1 TOR1A GFM2 PC WARS2 UCKL1 RAB3A KIF22 RAB18 PSKH1 LIMK1 RANBP17 MYH10 ATP6AP1 FPGT TOP2A ARL15 ASS1 ADK SUCLG2
STK38L MYO6 ABCF1 GBP6 MYLK SEPTIN9 HSPA5 GNAS ADCK2 CHST15 CDC34 RHOBTB2 TSSK1B NME3 ACSF2 ATRX ATP13A1 KIF17 NMNAT3 PRKD3 TCP1 SPO11 CCT5 TRIP13 MAPK13
MINK1 RAB27B RAB3B RAB30 CDKL4 FES RRAGA UCK2 ACACB DNM3 NEK2 SLC22A5 DRG2 ZNG1B MELK ATAD5 RHEB GIMAP5 RAB2A DDX50 P2RX5 LSG1 CHD9 ARL5C BBS12
ABCB8 NTRK3 PIP5K1A ROS1 UBE2D3 PRKCA TUBB6 MAP3K4 GSS STK40 EIF2B2 KIF4B ACSBG1 BMX TWNK GNL3 PI4K2A ROCK2 KIF3A RAB20 DDX11 PMS1 NADK2 NKIRAS2 DHX58
GPHN CLK2 NKIRAS1 STARD9 DIRAS2 DNAJA2 CHD8 MCM5 NLRX1 OAS2 PIKFYVE PLK4 PIK3CG PSMC1 MAP3K7 ADCY7 STK10 IP6K1 RAD51 ATR MTG2 SBK3 STK33 DDR1 TESK1
GNAO1 DARS1 RFC5 MCM8 GLUL SEPTIN5 UBE2J2 AKT2 RAD51C MST1R KIF20A AFG2B DDX20 NUBPL ATP1A4 ERCC6L2 TK2 NLRP10 NMUR2 URGCP TRPM6 UBE2D4 GALK1 ATP1A3 PCCB
CAMK2B MAP3K8 GMPPB CFTR RPS6KA2 CHST12 GFM1 MAP3K11 RHOA LANCL2 RRAS TIMM44 ERCC3 STK39 NAT10 ATAD2 SRPK1 ACSM3 NADK MYH2 ATAD1 UBA6 SYN3 RASL11A ATP9A
EHD2 MAGI1 PAPOLG DDX41 EGFR PDS5B SGK1 ACVR2A FARSB DDX54 BMPR1A TAF1 KIF23 GBP2 SRPRA RAB9B CSNK2A1 RIOK1 GBP7 BMS1 ITPKB ACSM4 PDK2 RRAGC KIF2A
PI4K2B RUNX1 MAP2K1 ATP8B4 PIK3CB KIF5A UCK1 KCNJ8 ACTR3B CDKL3 MYH7 DYRK4 RAB7B GATB TOR2A MYH15 TUBA4A RECQL4 P2RX3 TSSK3 UBE2S DHX16 PRKAG3 MAP3K20 IRAK4
TEX14 TOR1B NADSYN1 NIM1K CASK ABCC5 PIK3CA MAK RHOQ ACTR3C MAPK12 DPH6 MAP3K2 TUT1 ACSS1 IFT27 PRKCD TTBK2 FIGN GNAI2 CDK18 RAB25 ZNG1C WNK2 AK7
MAPK3 RAP2A LMTK2 DDX39A KHK HSPA13 GNA13 SRR ACTR3 OBSCN OAS3 KCNJ1 ERCC2 RYK PAK6 PYGL EPHA6 PIK3C2G EIF5 YME1L1 ARL8A P2RX4 NOL9 RPS6KA3 OLA1
MVD ZNG1E CDK16 LYN RPS6KA4 KIF1A NLRP14 PGK2 GNL3L MCM9 ACTB CMPK1 ARL11 MAPK9 NARS2 TDRD9 IRAK1 BLM MAP2K2 BMPR2 DHX40 P2RX1 ABCA2 MYO1G CAMKV
RAB33B SMCHD1 ATP7B KIF2C RAB27A ATP8A2 RAB38 TBCK ERAL1 SEPTIN14 ATP2A1 MIEF1 MAP3K21 AACS STK16 MERTK ADSS1 AASDH FGFR4 DAPK3 CLPB PSMC3 RFK GNAI1 PASK
PPIP5K2 SRPRB NOLC1 WRNIP1 SLFN13 ARL16 FICD PKLR DSTYK DARS2 ATP10A CAMK2A KIF3C PKMYT1 TLK2 PAK5 POLA1 DNM1L PRKAA2 UBE2B RPS6KB1 TLK1 TGM2 ARF3 CSNK1D
PFKP RUVBL1 DMPK ARL4A SMC1B PRKCG RAB33A TRAP1 NPR1 ZAP70 MTHFD1 RAB6B EIF2AK3 GNAL GIMD1 GMPS ADA GBP4 SEPHS2 KIF5C MAP3K9 RAB5B ASCC3 MAPK7 KIF11
ACLY MVK ATL2 KIF14 RAC2 RAB1A BRSK2 MSH4 ATM GNAT2 SAR1A AGAP1 DHX15 GTPBP4 ATP11B STK24 TTL DNAH7 EIF5B CTPS1 WHR1 ACVR2B PXK RHOD SCN8A
DICER1 PPIP5K1 ABCA1 EP400 RFC2 GRK7 RHOJ LTK MYO18B HSPA14 POMK CDC42BPG CDC42BPB SPAST CSNK1A1L RPS6KA1 PKM IKBKE ABCB10 DNM2 GK5 ABCB9 ETNK2 SEPHS1 ITPK1
GNAZ CHKB ARL13A EPHA4 IRAK3 UBE2M PRKCB RAB14 ILK RAB7A ATP10B BUB1 FCSK KIF26B SLK IP6K3 SEPTIN8 MDN1 IPPK TNIK TARS2 FGFR2 TRPM4 RAB36 GRK5
GPN3 P2RX7 ACVR1B RASL10B TK1 PNKP MMAB DCLK1 RIPK3 HSPE1 KIF6 IDNK SIK2 DDX31 GLUD2 COASY ATP13A3 ROCK1 TPK1 MYO5B PSMC5 SRC MAST4 NTRK2 ORC1
ATP2A2 MYLK2 MAT1A ACSL4 UBE2D2 STK36 ALK ADCY1 SRP54 UBE2G1 RIMKLB VRK3 GTPBP2 AGAP3 NEK3 STK11 EPHA10 AURKB TARS1 ABCD3 TUBA1A DHX34 KATNAL1 MOV10 RPS6KB2
CERK LMTK1 BCKDK DNAH5 HELQ MYH14 XRCC5 DGKQ MYO1B RRAS2 HLTF CHD3 DGKI PDXK PCK2 HELZ2 IRGM RABL2B DDX19B TXK DHX57 DHX37 RAB40B ATL1 GRK2
CACNA1B GPN1 RIGI ARF6 TUBA1B FANCM ITK RAB4A MCM6 H1-7 ATP6V1B2 RAN CDK4 SKIC2 SMC2 ATP5F1B ALPK3 REM1 SMC5 TYRO3 FGR ATP1A1 ATAD3C DDX53 RUNX3
PTK2B GIMAP7 SYN2 NDUFA10 PSMC6 NLRC5 MARK4 CDK19 GBP5 STK32B TRNT1 ITM2B LIG3 UBE2G2 KIF12 PAK2 FDXACB1 DDX6 TUBE1 GK2 EFTUD2 PAICS SMARCA1 DYRK1B SETX
ENTPD2 NWD1 SIK3 RENBP KIF25 RASL10A NMNAT1 HSPA12B MCM3 P2RX2 EEF1A2 DDX10 RRAGD CCT7 ARL2 CSNK1A1 TTN DDX21 AKT3 MKKS DHX38 HUNK RERGL TWF1 CAMKK1
TRIB1 GTPBP10 GUCY2D MAP4K3 UBE2E2 EPB42 KDR KCNJ11 RAB40C ATP8B1 ERCC6L DHX33 DDX56 CHD6 GATC RNF112 SBK2 DHX9 RAC1 HS3ST5 MCM2 DNAH3 ABCA13 DYNC2H1 VPS4B
ADCY2 RAB6A DRG1 TUBA3E ABCC10 TRPV4 PTPA KIF24 PIM1 TSSK4 GAL3ST3 GUCY1B1 WEE1 JAK3 SUPV3L1 HLCS PAN3 TSSK6 FLAD1 UBA3 EARS2 MTIF2 ACOT12 NLRP1 ACTR8
TKFC SRL RAB40A DDX25 ARHGEF5 DNAH6 RTCB BCS1L HIPK4 LRRK2 QRSL1 ARL5A NTPCR GBP1 GUK1 KIF27 KATNA1 DDX39B NLRP11 ACTBL2 GNAT1 RTCA ABCA6 RASD1 ABCA3
PRKD1 PIF1 RHOH RAF1 CSNK2A3 NLK SARS1 MYO1C MUSK CCT4 ATP2B3 STK31 RRM1 IGHMBP2 DIRAS3 TDRD12 ARL8B ERN2 RHOG ABCB4 ABCC6 GTPBP1 SPEG RAD54L UBE2T
AK1 UBA7 MLKL PRKG2 ERAS KIFC2 ADCY4 SEPTIN3 PTK6 CUL9 DYRK1A PCCA THG1L PIP4K2A KSR1 ADCY10 CCT3 THRAP3 CAMK2D KIF21A STK25 NMNAT2 NEK10 OXSR1 DDX23
DHX29 ITM2C PIP5KL1 MTHFD1L IKBKB TUBAL3 POLR2B UBE2Z DYNC1LI2 GSK3B ACTN4 EFL1 MCM7 DAPK1 ADCY8

Set: nucleoside binding
Interacting selectively and non-covalently with a nucleoside, a compound consisting of a purine or pyrimidine nitrogenous base linked either to ribose or deoxyribose. (Gene Ontology, GO_0001882)
Link: http://amigo.geneontology.org/amigo/term/GO:0001882
